HABP4 (Homo sapiens): relations recorded in curated interaction databases

HABP4 interacts with AKR1C3 (BioGRID) [PMID 33961781]; AKR7L (BioGRID) [PMID 33961781]; ANAPC15 (BioGRID) [PMID 33961781]; ANKRD50 (BioGRID) [PMID 33961781]; APOBEC3C (BioGRID) [PMID 28695742]; BMI1 (IntAct/BioGRID) [PMID 34316702]; BOP1 (BioGRID) [PMID 28695742]; C1QBP (IntAct/BioGRID/HPRD) [PMID 16455055, 19523114]; C1orf35 (BioGRID) [PMID 28695742]; C2orf73 (BioGRID) [PMID 33961781]; C7orf50 (BioGRID) [PMID 28695742]; CCDC137 (BioGRID) [PMID 28695742]; CCDC86 (BioGRID) [PMID 28695742]; CDK7 (BioGRID) [PMID 36042349]; CHD3 (BIND/IntAct/BioGRID/HPRD) [PMID 12505151, 16169070, 16455055]; CHMP5 (BioGRID) [PMID 26344197]; CIRBP (IntAct) [PMID 21771594]; COIL (IntAct) [PMID 19523114]; COL8A1 (BioGRID) [PMID 33961781]; CRK (IntAct/BioGRID) [PMID 25814554]; CRYAA (BioGRID) [PMID 24453475]; CSNK1A1 (BioGRID) [PMID 28695742]; CXCR6 (BioGRID) [PMID 28695742]; CYCS (BioGRID) [PMID 33961781]; DAP3 (BioGRID) [PMID 28695742].
HABP4 interacts with DAXX (BioGRID/HPRD) [PMID 16455055]; DDX10 (BioGRID) [PMID 28695742]; DDX24 (BioGRID) [PMID 28695742]; DDX52 (BioGRID) [PMID 28695742]; DDX55 (BioGRID) [PMID 28695742]; DDX56 (BioGRID) [PMID 28695742]; DHX16 (BioGRID) [PMID 28695742]; DHX36 (BioGRID) [PMID 28695742]; DHX8 (BioGRID) [PMID 28695742]; DIDO1 (BioGRID) [PMID 28695742]; DIMT1 (BioGRID) [PMID 28695742]; DKC1 (BioGRID) [PMID 28695742]; DNAJC9 (BioGRID) [PMID 28695742]; EHHADH (BioGRID) [PMID 33961781]; ELOA (BioGRID) [PMID 28695742]; EMG1 (BioGRID) [PMID 28695742]; ENO2 (IntAct/BioGRID/HPRD) [PMID 16169070]; ESR1 (IntAct/BioGRID) [PMID 31527615]; EZH1 (BioGRID) [PMID 33961781]; FAM98B (BioGRID) [PMID 28695742]; FMR1 (IntAct/BioGRID) [PMID 21771594, 28695742]; FRA10AC1 (IntAct/HPRD) [PMID 16169070]; FXR1 (IntAct) [PMID 21771594]; FXR2 (BioGRID) [PMID 28695742]; GAGE2D (BioGRID) [PMID 33961781].
HABP4 interacts with GAGE8 (BioGRID) [PMID 33961781]; GLYR1 (BioGRID) [PMID 28695742]; GNL2 (BioGRID) [PMID 28695742, 33961781]; GTPBP1 (BioGRID) [PMID 28695742]; GTPBP10 (BioGRID) [PMID 28695742]; GTPBP4 (BioGRID) [PMID 28695742]; H2AJ (BioGRID) [PMID 33961781]; HMGXB4 (BioGRID/HPRD) [PMID 16455055]; IFI27L1 (BioGRID) [PMID 33961781]; JADE1 (BioGRID) [PMID 33961781]; KAT5 (BioGRID/HPRD) [PMID 16455055]; KIF2A (BioGRID) [PMID 28695742]; KIF2C (BioGRID) [PMID 33961781]; KNOP1 (BioGRID) [PMID 28695742]; KRTAP19-7 (BioGRID) [PMID 33961781]; LARP7 (BioGRID) [PMID 28695742]; LBH (BioGRID) [PMID 33961781]; LINC02910 (BioGRID) [PMID 33961781]; MAPT (IntAct) [PMID 35063084]; ME2 (BioGRID) [PMID 28695742]; MORC2 (BioGRID) [PMID 28695742]; MORF4L2 (BioGRID) [PMID 28695742]; MOV10 (BioGRID) [PMID 28695742]; MRPL1 (BioGRID) [PMID 28695742]; MRPL17 (BioGRID) [PMID 28695742].
HABP4 interacts with MRPL38 (BioGRID) [PMID 28695742]; MRPL4 (BioGRID) [PMID 28695742]; MRPL46 (BioGRID) [PMID 28695742]; MRPS10 (BioGRID) [PMID 28695742]; MRPS15 (BioGRID) [PMID 28695742]; MRPS24 (BioGRID) [PMID 28695742]; MRPS25 (BioGRID) [PMID 28695742]; MRPS26 (BioGRID) [PMID 28695742]; MRPS27 (BioGRID) [PMID 28695742]; MRPS34 (BioGRID) [PMID 28695742]; MRPS7 (BioGRID) [PMID 28695742]; MRPS9 (BioGRID) [PMID 28695742]; MRTO4 (BioGRID) [PMID 28695742]; MYC (BioGRID) [PMID 35013218]; MYCN (BioGRID) [PMID 35013218]; NEMF (BioGRID) [PMID 28695742]; NHP2 (BioGRID) [PMID 28695742]; NIFK (BioGRID) [PMID 28695742]; NIP7 (BioGRID) [PMID 28695742]; NONO (BioGRID) [PMID 26344197]; NOP53 (BioGRID) [PMID 28695742]; NPM1 (IntAct) [PMID 19523114]; NUSAP1 (BioGRID) [PMID 28695742]; OGT (BioGRID) [PMID 32994395]; PDCD10 (BioGRID) [PMID 33961781].
HABP4 interacts with PEA15 (BioGRID) [PMID 33961781]; PES1 (BioGRID) [PMID 28695742]; PGAM5 (BioGRID) [PMID 28695742]; PIAS3 (BioGRID/HPRD) [PMID 16455055]; POLR3A (BioGRID) [PMID 28695742]; POP7 (BioGRID) [PMID 33961781]; PPP1R15A (BioGRID/HPRD) [PMID 16455055]; PPP1R16B (BioGRID) [PMID 33961781]; PRKCA (BioGRID/HPRD) [PMID 14699138]; PRKCB (HPRD) [PMID 14699138]; PRKCD (HPRD) [PMID 14699138]; PRKCG (HPRD) [PMID 14699138]; PRKCQ (HPRD) [PMID 14699138]; PRKCZ (HPRD) [PMID 14699138]; PRMT1 (IntAct/BioGRID/HPRD) [PMID 16169070, 16879614]; PRP4K (BioGRID) [PMID 28695742]; PRPF3 (BioGRID) [PMID 28695742]; PSENEN (BioGRID) [PMID 33961781]; PSIP1 (BioGRID) [PMID 28695742]; PUM3 (BioGRID) [PMID 28695742]; PURA (BioGRID) [PMID 28695742]; PWP1 (BioGRID) [PMID 28695742]; RACK1 (BIND/BioGRID/HPRD) [PMID 14699138, 16455055]; RAF1 (BioGRID) [PMID 36244648]; RPL38 (IntAct) [PMID 21771594].
HABP4 interacts with RPS20 (BioGRID) [PMID 34079125]; RRP1 (BioGRID) [PMID 28695742]; SMN1 (IntAct) [PMID 19523114]; SMN2 (IntAct) [PMID 19523114]; SMNDC1 (BioGRID) [PMID 28695742]; SNRPC (BioGRID) [PMID 33961781]; SPCS1 (BioGRID) [PMID 33961781]; SRSF1 (BioGRID) [PMID 19523114]; SRSF2 (IntAct) [PMID 19523114]; SRSF9 (IntAct/BioGRID) [PMID 19523114]; SURF6 (BioGRID) [PMID 28695742]; SYNCRIP (IntAct/BioGRID) [PMID 19523114]; TBL2 (BioGRID) [PMID 28695742]; TCEAL7 (BioGRID) [PMID 33961781]; TFB1M (BioGRID) [PMID 28695742]; TIA1 (IntAct) [PMID 21771594]; TJP2 (BioGRID) [PMID 28695742]; TMA16 (BioGRID) [PMID 28695742]; TOLLIP (BioGRID) [PMID 33961781]; TOPORS (BioGRID/HPRD) [PMID 16455055]; TP53 (BioGRID/HPRD) [PMID 16455055]; TRIM67 (BioGRID) [PMID 36215168]; TRMT10C (BioGRID) [PMID 28695742]; TSR1 (BioGRID) [PMID 28695742]; TUBA8 (BioGRID) [PMID 33961781].
HABP4 interacts with UBE2I (BioGRID/HPRD) [PMID 16455055, 28695742]; UBE2O (BioGRID) [PMID 36273042]; UPF3B (BioGRID) [PMID 28695742]; USP10 (BioGRID) [PMID 28695742, 29395067]; USP54 (BioGRID) [PMID 33961781]; UTP15 (BioGRID) [PMID 28695742]; VIM (IntAct/BioGRID/HPRD) [PMID 16169070]; YBX1 (IntAct/BioGRID/HPRD) [PMID 16455055, 19523114]; YTHDC2 (BioGRID) [PMID 28695742]; ZCCHC3 (BioGRID) [PMID 28695742]; ZRANB1 (BioGRID) [PMID 35944360].